# inner photoreceptor cell

Organism: Drosophila melanogaster
Source: Alliance of Genome Resources curated wild-type expression

Eye photoreceptor cell whose rhabdomere is located in the center of each ommatidium.

Genes expressed here (3):
- gogo (golden goal): (prepupal stage P4(i), immunohistochemistry) PMID:18341990; (prepupal stage P4, immunohistochemistry) PMID:18341990; 14 more
- Bdbt (Bride of doubletime): (adult stage, immunohistochemistry) PMID:24210908
- jeb (jelly belly): (pharate adult stage P10, immunohistochemistry) PMID:17350579; (pupal stage P6, immunohistochemistry) PMID:17350579; 29 more

Further genes annotated to more specific terms (73):
Rh6, melt, Spred, cry, fz3, seq, trn, Mcm2, CG7985, elav, wts, Appl, dac, sens, ss, dpr1, sktl, mbl, so, boss, klg, Actbeta, aos, da, sca,
pros, E(spl)mdelta-HLH, Fas2, ara, lz, dve, robo3, dpr11, S, Wnt4, Rh5, Ten-m, sina, sNPF, CG14160, chp, Trl, mspo, Cpn, cdi, caps, spg, salm, klu, Rh4,
hth, HisCl1, rho, Delta, PlexA, fra, waw, sev, stan, ato, crb, Rh7, bif, Fmr1, uzip, run, Rh3, ro, Cds, Rh2, crp, Bgb, t

Identifier: FBbt:00006008
Parent terms: is a eye photoreceptor cell
Child terms with annotated genes: photoreceptor cell R7 (43); photoreceptor cell R8 (58)
